Organism: Canis lupus familiaris
Source: Gene Ontology annotations
Aspect: cellular component
Evidence codes: IBA biological aspect of ancestor; IEA electronic annotation

Genes annotated directly (3):
- TRMT10C: part of, IEA
- PRORP (protein only RNase P catalytic subunit): part of, IBA; IEA
- HSD17B10 (hydroxysteroid 17-beta dehydrogenase 10): part of, IEA

GO term: mitochondrial ribonuclease P complex
A ribonuclease P complex located in the mitochondrion of a eukaryotic cell, where it catalyzes the 5' endonucleolytic cleavage of precursor tRNAs to yield mature tRNAs. The subunit composition of mitochondrial ribonuclease P complexes varies between species. The complex contains a single RNA molecule and a single protein molecule in yeast (PMID:12045094), but comprises three proteins and lacks an RNA component in humans.
Identifier: GO:0030678
Synonyms: mitochondrial RNase P complex
Parent terms: is a ribonuclease P complex; is a mitochondrial protein-containing complex
